Organism: Homo sapiens
Source: Harmonizome
Gene-disease associations curated from genetic association studies

creation of victimization: DRD2
  disease cluster belonging to disease group psych (Genetic Association Database)
cryptochidism: RXFP2
bardet-biedl syndrome: BBS7, CCDC28B, NXNL1, TTC8
  An autosomal recessive disease that results from mutations in multiple BBS genes affecting cellular cilia structure or function (ciliopathy) resulting in variable presentation and characterized principally by obesity, retinitis pigmentosa,vision loss, polydactyly, mental retardation, hypogonadism, and renal failure in some cases. (Human Disease Ontology, DOID_1935)
bernard-soulier syndrome: GP1BA, GP1BB, GP9
  OMIM mapping confirmed by DO. [SN]. (Human Disease Ontology, DOID_2217)
atherogenic profile: IRS1
  disease cluster belonging to disease group other (Genetic Association Database)
epidermodysplasia verruciformis: IL10
  An autosomal recessive disease that results_in skin squamous cell carcinoma located_in skin, associated with a high risk of carcinoma. It is characterized by abnormal susceptibility to human papillomaviruses of the skin and has_symptom lesions on the body. (Human Disease Ontology, DOID_13777)
caroli's disease: PKD1
  disease cluster belonging to disease group other (Genetic Association Database)
endometriosis; peritoneal diseases: VEGFA
  disease cluster belonging to disease group reproduction (Genetic Association Database)
transsexualism: CYP17A1
  A gender identity disorder that is characterized by an individual's identification with a gender inconsistent or not culturally associated with their biological sex. (Human Disease Ontology, DOID_10919)
haematological neoplasias: CYP2D6, GSTM1, NAT2
  disease cluster belonging to disease group cancer (Genetic Association Database)
sarcopenia: ACE, ACTN3, VDR
hyperhomocysteinemia; postoperative complications: ACE, MTHFR
  disease cluster belonging to disease group metabolic (Genetic Association Database)
celiac disease; hyperhomocysteinemia: MTHFR
  disease cluster belonging to disease group immune (Genetic Association Database)
clubfoot;: CAND2, WNT7A
  OMIM mapping confirmed by DO. [SN]. (Human Disease Ontology, DOID_11836)
onychomycosis: HLA-DRB1
  A fungal infection of the toenails or fingernails that tends to cause the nails to thicken, discolor, disfigure, and split. (Human Phenotype Ontology, HP_0012203)
neurofibromas: NF1
  The presence of multiple cutaneous neurofibromas. (Human Phenotype Ontology, HP_0001067)
alport syndrome: COL4A5
  A monogenic disease that is characterized by glomerulonephritis, endstage kidney disease, and hearing loss. (Human Disease Ontology, DOID_10983)
anthracosis;: CASP8
broad range of clinical presentations: GCH1
  disease cluster belonging to disease group other (Genetic Association Database)
oligohydramnios: IL1RN, PTGS2
  A placenta disease that is characterized by a deficiency of amniotic fluid sometimes resulting in an embryonic defect through adherence between embryo and amnion. (Human Disease Ontology, DOID_12215)
periorbital angiodema: LTC4S
  disease cluster belonging to disease group other (Genetic Association Database)
burning and freckling: ASIP
  disease cluster belonging to disease group other (Genetic Association Database)
xanthomatosis: APOE
  A lipid storage disease that is characterized by the desposition of yellowish cholesterol-rich material in tendons or other body parts. (Human Disease Ontology, DOID_3345)
carpal-tunnel syndrome: CCL2
  OMIM mapping confirmed by DO. [SN]. (Human Disease Ontology, DOID_12169)
diabetes: AVP, HNF1A, INSR, KCNJ11
pfeiffer syndrome: FGFR2
  An acrocephalosyndactylia that has_material_basis_in mutations in the FGFR1 and FGFR2 gene which results_in premature fusion located_in skull. (Human Disease Ontology, DOID_14705)
gastroschisis; thromboembolism: F2, F5, MTHFR
  disease cluster belonging to disease group cardiovascular (Genetic Association Database)
headache: BDNF
  Cephalgia, or pain sensed in various parts of the head, not confined to the area of distribution of any nerve. (Human Phenotype Ontology, HP_0002315)
pku: PAH
  An amino acid metabolic disorder that is characterized by a mutation in the gene for the hepatic enzyme phenylalanine hydroxylase (PAH), rendering it nonfunctional. (Human Disease Ontology, DOID_9281)
airway remodeling: GSTM1, GSTP1, GSTT1, HMOX1

Collection: GAD Gene-Disease Associations
